photosensitive trichothiodystrophy 2
Mus musculus, Alliance of Genome Resources disease annotations

A photosensitive trichothiodystrophy that has material basis in homozygous or compound heterozygous mutation in the ERCC3 gene on chromosome 2q14.3.

Identifier: DOID:0111869
Synonyms: TTD2
Parent terms: is a autosomal recessive disease; is a photosensitive trichothiodystrophy
Evidence codes: IEA electronic annotation

Associated genes (1):
- Ercc3 (excision repair cross-complementing rodent repair deficiency, complementation group 3): implicated via orthology, IEA based on ERCC3 (Hsa)
